Organism: Homo sapiens
Source: Harmonizome dataset GeneRIF Biological Term Annotations
Set type: biological term
Association: gene-biological term associations from literature-supported statements describing functions of genes
Measurement: association by literature curation

Genes (2810):
A1BG, AAK1, AATF, ABCA1, ABCA7, ABCB1, ABCB4, ABCC1, ABCC2, ABCC3, ABCC4, ABCE1, ABCF2, ABCG1, ABCG2, ABCG5, ABCG8, ABI1, ABL1, ACACA, ACACB, ACAT2, ACE2, ACHE, ACO1,
ACP1, ACP5, ACSL4, ACTA1, ACTB, ACTN1, ACTR3B, ACVR1, ACVRL1, ADAM10, ADAM12, ADAM17, ADAM28, ADAM3A, ADAM8, ADAM9, ADAMTS1, ADAMTS13, ADAR, ADARB1, ADAT2, ADCY10, ADCY6, ADGRB1, ADGRE5,
ADGRF3, ADIPOQ, ADIRF, ADM, ADORA1, ADORA2A, ADORA3, ADRA2A, ADRB2, ADRM1, AEBP1, AFF2, AFF3, AFF4, AFP, AGAP1, AGAP2, AGER, AGO1, AGO2, AGPAT2, AGPS, AGR2, AGT, AGTR1,
AGTR2, AHI1, AHR, AHSP, AICDA, AIF1, AIFM1, AIMP1, AIMP2, AIP, AJAP1, AKAP1, AKAP9, AKR1B1, AKR1B10, AKR1C1, AKR1C2, AKR1C3, AKT1, AKT1S1, AKT2, ALAD, ALCAM, ALDH1A1, ALDH2,
ALK, ALKBH2, ALOX12, ALOX15, ALOX5, ALPL, AMACR, AMBP, AMBRA1, AMD1, AMH, ANAPC2, ANG, ANGPT1, ANGPT2, ANGPTL1, ANGPTL4, ANGPTL8, ANKRD13A, ANKRD13B, ANKRD13D, ANLN, ANO1, ANP32CP, ANPEP,
ANXA1, ANXA10, ANXA13, ANXA2, ANXA4, APAF1, APEX1, APH1A, API5, APLN, APLP2, APOA1, APOA2, APOA5, APOB, APOBEC3G, APOC1, APOC4, APOE, APP, APPL1, AQP1, AQP3, AQP4, AQP5,
AQP7, AR, ARF1, ARFGEF1, ARG1, ARG2, ARHGAP35, ARHGDIA, ARHGDIB, ARHGEF5, ARHGEF7, ARL2BP, ARL8A, ARMCX1, ARNT, ARRB1, ARRB2, ARSA, ARVCF, ASAH1, ASAP1, ASCL1, ASPH, ASRGL1, ATAD2,
ATF2, ATF3, ATF4, ATF5, ATG16L1, ATG3, ATG5, ATM, ATP12A, ATP1A1, ATP1A3, ATP2A1, ATP2A2, ATP2A3, ATP5IF1, ATP5PF, ATP6AP2, ATP7A, ATP7B, ATR, ATRNL1, ATXN1, ATXN2, ATXN3, AURKA,
AURKB, AURKC, AVEN, AVPR2, AXIN1, AXL, AZGP1, B2M, B3GALNT2, B3GAT1, B4GALT5, BAALC, BABAM2, BACE1, BACE2, BAD, BAG1, BAG3, BAG4, BAK1, BAMBI, BATF, BATF3, BAX, BAZ2A,
BCAR1, BCAS3, BCAS4, BCAT1, BCCIP, BCL10, BCL11A, BCL2, BCL2A1, BCL2L1, BCL2L10, BCL2L11, BCL2L2, BCL3, BCL6, BCL9, BCR, BDNF, BECN1, BEX2, BFAR, BHLHE40, BHLHE41, BID, BIRC2,
BIRC3, BIRC5, BIRC6, BIRC7, BLOC1S2, BMAL1, BMF, BMI1, BMP2, BMP4, BMP7, BMPR2, BMX, BNIP2, BRAF, BRCA1, BRCA2, BRD2, BRD4, BRF1, BRF2, BRMS1, BSG, BTF3, BTG2,
BTK, BTRC, BUB1, BUB1B, C1GALT1, C1GALT1C1, C1orf56, C1QBP, C6orf89, CA1, CA2, CA8, CA9, CACNA1C, CACNA1D, CACNA1E, CACYBP, CADM1, CALB2, CALML5, CALR, CAMK2A, CAMK2D, CAMK2G, CAMKK2,
CAP1, CAPG, CAPN1, CAPN2, CAPNS1, CARD10, CARD11, CARM1, CASP1, CASP10, CASP12, CASP14, CASP3, CASP7, CASP8, CASP9, CAST, CAT, CAV1, CAV2, CAV3, CBL, CBR3-AS1, CBS, CBX1,
CBX3, CBX5, CCDC7, CCKBR, CCL17, CCL19, CCL2, CCL21, CCL7, CCL8, CCN1, CCN2, CCN3, CCN4, CCN5, CCNA1, CCNA2, CCNB1, CCNB2, CCND1, CCND2, CCND3, CCNDBP1, CCNE1, CCNE2,
CCNG1, CCNT1, CCR10, CCR2, CCR5, CCR7, CCR9, CCS, CD109, CD14, CD151, CD163, CD177, CD19, CD1D, CD209, CD226, CD24, CD274, CD276, CD28, CD36, CD38, CD4, CD40,
CD40LG, CD44, CD5, CD59, CD69, CD70, CD74, CD79A, CD82, CD83, CD84, CD9, CDC20, CDC25A, CDC42, CDC42SE1, CDC6, CDC73, CDCA3, CDCA7L, CDCP1, CDH1, CDH11, CDH13, CDH2,
CDH3, CDH5, CDK1, CDK2, CDK20, CDK4, CDK5RAP3, CDK6, CDK8, CDK9, CDKN1A, CDKN1B, CDKN1C, CDKN2A, CDKN2D, CDR2, CDSN, CDT1, CDX2, CEACAM1, CEACAM5, CEACAM6, CEACAM8, CEBPA, CEBPB,
CEBPE, CELF1, CENPA, CENPW, CEP120, CERS2, CERS5, CES1, CETN2, CETP, CFL1, CFLAR, CFTR, CGA, CGB3, CGGBP1, CHAF1B, CHD1, CHD1L, CHEK1, CHEK2, CHGA, CHI3L1, CHKA, CHMP6,
CHP2, CHRM3, CHRNA4, CHRNA9, CHRNB2, CHRNB4, CHST1, CHTOP, CHUK, CIITA, CIP2A, CISH, CITED1, CKS1B, CKS2, CLASP2, CLCN3, CLCN5, CLDN1, CLDN11, CLDN2, CLDN3, CLDN4, CLDN5, CLDN7,
CLEC5A, CLIC1, CLPTM1L, CLU, CMPK1, CMTM5, CNBP, CNN1, CNOT9, COL16A1, COL18A1, COL1A1, COL2A1, COL4A3, COL4A5, COL6A1, COL6A2, COMP, COMT, COP1, COPE, COPS5, COPS6, CORO1C, CPAP,
CPT2, CR2, CRABP1, CRABP2, CRAT, CRB1, CRB2, CRB3, CREB1, CREBBP, CRH, CRHR1, CRIPTO, CRK, CRKL, CRLF2, CRP, CRTC2, CRYAB, CRYZ, CSF2, CSF3, CSK, CSNK2A1, CSPG4,
CST3, CSTB, CSTP1, CT45A1, CTAG1B, CTBP2, CTCF, CTCFL, CTH, CTHRC1, CTLA4, CTNNB1, CTNNBIP1, CTNND1, CTSB, CTSD, CTSE, CTSH, CTSL, CTTN, CUL1, CUL2, CUL4A, CUL4B, CUX1,
CX3CL1, CXADR, CXCL10, CXCL12, CXCL13, CXCL3, CXCL5, CXCL6, CXCL8, CXCR2, CXCR3, CXCR4, CXCR5, CXXC5, CYBB, CYLD, CYP11A1, CYP11B1, CYP11B2, CYP17A1, CYP19A1, CYP1A1, CYP1B1, CYP24A1, CYP26A1,
CYP27A1, CYP2A6, CYP2C8, CYP2C9, CYP2E1, CYP2J2, CYP3A4, CYP4Z1, CYSLTR1, CYTH2, DAD1, DAXX, DAZL, DBF4, DCBLD2, DCC, DCDC2, DCK, DCN, DCP1A, DCTN1, DCTN2, DCUN1D5, DCXR, DDAH1,
DDB2, DDIT3, DDIT4, DDR1, DDR2, DDRGK1, DDX4, DDX5, DDX6, DEAF1, DEF6, DEFB103B, DEGS1, DEGS2, DEK, DELEC1, DERL1, DERL3, DESI2, DGAT1, DGAT2, DHDDS, DHX30, DHX9, DIABLO,
DICER1, DIRAS3, DIS3, DISC1, DIXDC1, DKC1, DKK1, DKK3, DKK4, DLG1, DLG5, DLGAP5, DLK1, DLL4, DLX2, DLX3, DLX5, DMPK, DMTF1, DNAJB1, DNAJB12, DNAJB14, DNAJC3, DNM1L, DNM2,
DNMT1, DNMT3A, DNMT3B, DNMT3L, DNTT, DOP1B, DPAGT1, DPP3, DPP4, DPYSL2, DRAM1, DRAM2, DRD2, DRG2, DSG3, DTX3L, DUOXA1, DUSP1, DUSP4, DUSP5, DUSP6, DUX4L1, DVL1, DVL2, DYRK1A,
DYSF, E2F1, E2F2, E2F3, E2F5, EBAG9, ECE1, ECE2, ECM1, ECRG4, EDEM2, EDN1, EDN2, EDNRA, EDNRB, EEF1A1, EEF1A2, EEF1D, EFNB2, EGF, EGFR, EGLN1, EGLN2, EGLN3, EGR1,
EGR2, EHF, EHMT2, EID1, EIF2AK2, EIF2AK4, EIF3G, EIF3H, EIF3I, EIF3L, EIF4B, EIF4E, EIF4E2, EIF4EBP1, EIF4ENIF1, EIF4G1, EIF5A, EIF5A2, ELAC2, ELANE, ELAVL1, ELAVL4, ELF3, ELMO1, ELOB,
ELOC, ELOVL7, EMP1, EMP3, EMSY, EN2, ENAH, ENDOG, ENG, ENO1, ENPP1, ENPP2, ENTREP3, EP300, EPAS1, EPCAM, EPHA10, EPHA2, EPHA3, EPHA4, EPHA7, EPHB2, EPHB4, EPO, EPOR,
EPPIN, EPS8, ERAP1, ERBB2, ERBB3, ERBB4, ERCC1, ERCC2, ERCC4, EREG, ERF, ERG, ERH, ERN1, ERP29, ERRFI1, ERVW-1, ESM1, ESPL1, ESR1, ESR2, ETS1, ETS2, ETV1, ETV3,
ETV4, EXOC5, EYA2, EYA3, EZH2, EZR, F11R, F2R, F2RL1, F3, FABP3, FABP4, FABP5, FABP7, FADD, FADS1, FAIM2, FAM110C, FAM9C, FANCD2, FAP, FAS, FASLG, FASN, FAU,
FBL, FBLN5, FBXO28, FBXO4, FBXO5, FBXW7, FCER1A, FCER1G, FCGR2A, FCGR3A, FCMR, FER, FEZF2, FGB, FGF2, FGF20, FGF21, FGF23, FGF7, FGF9, FGFBP1, FGFR1, FGFR2, FGFR3, FGFR4,
FGG, FHIT, FHL1, FHL2, FIS1, FKBP4, FKBP5, FKBP8, FLI1, FLOT1, FLOT2, FLT1, FLT3, FLT4, FN1, FOLR1, FOS, FOSL1, FOSL2, FOXA1, FOXC1, FOXC2, FOXF1, FOXM1, FOXO1,
FOXO3, FOXP1, FOXP2, FOXP3, FOXQ1, FOXR1, FRAT1, FSCN1, FST, FSTL3, FTH1, FTL, FTMT, FTO, FUBP1, FURIN, FUS, FUT3, FUT4, FUT7, FXN, FXYD3, FXYD5, FYN, FZD1,
G3BP1, G6PD, GAB1, GAB2, GABBR1, GADD45A, GADD45B, GADD45G, GALNT11, GAMT, GANAB, GAPDH, GARS1, GAS5, GAS6, GAST, GATA1, GATA2, GATA3, GATA4, GATA5, GATA6, GBP1, GCH1, GCK,
GCLC, GCLM, GCNT1, GDF15, GDF9, GDI1, GDNF, GDPD1, GEMIN2, GFER, GFM2, GGA1, GGA2, GGA3, GGCT, GH1, GHR, GHSR, GIMAP5, GINS1, GINS2, GIPR, GJA1, GJB1, GJB2,
GJB5, GLA, GLI1, GLI2, GLIPR1, GLIPR2, GLO1, GLP1R, GLRA1, GLRX, GLTP, GMDS, GMNN, GMPR2, GNA12, GNAI3, GNAO1, GNAS, GNL3, GOLM1, GOLM2, GOLPH3, GP1BA, GPAT3, GPATCH2,
GPC3, GPD1, GPER1, GPI, GPR37, GPR4, GPR65, GPR87, GPRC5D, GPSM1, GPSM2, GPX1, GPX3, GRB10, GRB2, GRB7, GREB1, GRHL2, GRIA1, GRIN2B, GRIN3B, GRK2, GRK5, GRK6, GRM4,
GRN, GRP, GRPR, GSK3A, GSK3B, GSN, GSTA1, GSTA2, GSTA4, GSTM1, GSTM2, GSTO1, GSTP1, GSTT1, GULP1, GUSB, GZMH, GZMM, H1-3, H19, H2AX, H3-4, H4C16, HAGH, HAMP,
HAP1, HAPLN1, HAS3, HAVCR1, HAVCR2, HAX1, HBA2, HBEGF, HCCAT5, HDAC1, HDAC2, HDAC3, HDAC4, HDAC5, HDAC6, HDAC8, HDGF, HECTD3, HELLS, HERC1, HERC5, HES1, HES6, HEXA, HEY1,
HFE, HGF, HGS, HIF1A, HIF1AN, HINT1, HIPK2, HIVEP3, HK2, HLA-DMB, HLA-DRA, HLA-E, HLA-G, HLF, HMGA1, HMGA2, HMGB1, HMGCR, HMMR, HMOX1, HNF1A, HNF1B, HNF4A, HNRNPA1, HNRNPA2B1,
HNRNPA3P1, HNRNPC, HNRNPD, HNRNPDL, HNRNPH1, HNRNPK, HOMER1, HOTAIR, HOXA1, HOXA10, HOXA13, HOXA6, HOXA9, HOXA@, HOXB3, HOXB4, HOXB5, HOXB7, HOXB9, HOXC13, HOXC8, HOXD10, HPSE, HPSE2, HRAS,
HRH1, HSD11B1, HSD11B2, HSD17B12, HSD17B2, HSF1, HSP90AA1, HSP90AA2P, HSP90AB1, HSP90B1, HSPA12B, HSPA14, HSPA1A, HSPA2, HSPA4, HSPA5, HSPA8, HSPA9, HSPB1, HSPB2, HSPB6, HSPB7, HSPB8, HSPG2, HTATIP2,
HTR1A, HTR2A, HTR2C, HTR4, HTRA1, HTRA2, HTT, HUS1, HYAL1, HYAL2, HYAL3, HYOU1, IAPP, ICAM1, ID1, ID2, ID3, ID4, IDH1, IDH2, IDO1, IER3, IFI35, IFIH1, IFITM1,
IFNA1, IFNAR2, IFNB1, IFNG, IFNGR1, IFNL1, IFNL2, IFT57, IGBP1, IGF1, IGF1R, IGF2, IGF2BP1, IGFBP1, IGFBP2, IGFBP3, IGFBP4, IGFBP5, IGFBP6, IHH, IKBKB, IKBKG, IKZF1, IKZF2, IKZF3,
IL10, IL12B, IL13, IL13RA1, IL13RA2, IL15, IL17A, IL17B, IL17C, IL17RA, IL18, IL18R1, IL1A, IL1B, IL1R2, IL1RN, IL2, IL21, IL22, IL23A, IL24, IL25, IL2RA, IL2RG, IL32,
IL37, IL3RA, IL4, IL4R, IL5, IL6, IL6R, IL9, IL9R, ILDR1, ILK, ING1, ING4, INHBA, INPPL1, INS, INSR, IPO9, IQGAP1, IRAK1, IRAK3, IRAK4, IRF1, IRF2, IRF3,
IRF9, IRS1, IRS2, IRS4, ISG15, ISL1, IST1, ITCH, ITGA3, ITGA5, ITGA6, ITGAV, ITGB1, ITGB3, ITGB4, ITGB5, ITPR2, ITPR3, ITSN1, IVL, JAG1, JAG2, JAK1, JAK2, JST,
JTB, JUN, JUND, JUP, KALRN, KAT2B, KAT5, KAT6A, KAT7, KCNA5, KCNH1, KCNH2, KCNIP3, KCNJ15, KCNJ2, KCNJ5, KCNJ6, KCNK9, KCNMA1, KCNN3, KCNN4, KCNQ1, KDM1A, KDM4A, KDM6B,
KDR, KEAP1, KHSRP, KIDINS220, KIF14, KIF18A, KIF21A, KIF2C, KIF5B, KIN, KISS1, KISS1R, KIT, KITLG, KL, KLF1, KLF10, KLF12, KLF15, KLF2, KLF4, KLF5, KLF6, KLF8, KLF9,
KLHL2, KLK14, KLK3, KLK4, KLK7, KMT2A, KPNA2, KPNA6, KRAS, KRT17, KRT18, KRT19, KRT20, KRT5, KRT8, KRT9, L1CAM, LAG3, LAMC1, LAMC2, LAMP3, LAMTOR5, LAP3, LAPTM4B, LARS2,
LASP1, LATS1, LATS2, LAX1, LCAT, LCK, LCN2, LCP1, LCT, LDHA, LDLR, LEF1, LEMD3, LEP, LEPR, LETM1, LETMD1, LGALS1, LGALS3, LGALS9, LGR4, LGR5, LGR6, LHCGR, LHX8,
LIF, LIG3, LIMA1, LIMK1, LIMK2, LIMS1, LIN28A, LIN28B, LIN7C, LIPE, LMNA, LMO2, LMO4, LNPK, LORICRIN, LOX, LOXL2, LOXL4, LPCAT1, LPIN1, LPL, LRAT, LRG1, LRIG1, LRIG3,
LRP1, LRP6, LRPPRC, LRRC42, LRRK2, LSM10, LSM11, LTA, LTB, LTB4R2, LTO1, LUM, LYAR, LYL1, LYN, LYPD3, LYRM1, MACC1, MACROD1, MAD2L1, MADD, MAF, MAFG, MAFIP, MAGEA4,
MAGEA9, MAGEC1, MAGEC2, MAGED1, MAGED4B, MAL2, MALT1, MAML1, MAN1A1, MAN1B1, MAN1C1, MAOA, MAP1LC3B, MAP2, MAP2K1, MAP2K4, MAP2K5, MAP3K14, MAP3K5, MAP3K7, MAP3K8, MAP4K4, MAPK1, MAPK11, MAPK14,
MAPK3, MAPK7, MAPK8, MAPK9, MAPKAPK2, MAPRE2, MAPT, MARCHF6, MARCO, MAST1, MAST2, MATK, MAZ, MB, MBD2, MBD4, MC1R, MC2R, MCAM, MCL1, MCM2, MCM3AP, MCRS1, MCTS1, MCU,
MDK, MDM2, MDM4, ME1, MECOM, MECP2, MECR, MED1, MED12, MED28, MED29, MEF2A, MEF2C, MELTF, MEN1, MEP1B, MERTK, MEST, MET, MFF, MFGE8, MFN2, MGAM, MGAT5, MGC16025,
MGMT, MICA, MIEN1, MIF, MIOX, MIR100, MIR101-1, MIR101-2, MIR103A1, MIR103A2, MIR106A, MIR106B, MIR107, MIR10A, MIR10B, MIR122, MIR125B1, MIR125B2, MIR126, MIR128-1, MIR129-2, MIR130A, MIR130B, MIR132, MIR133A1,
MIR133B, MIR134, MIR135A1, MIR137, MIR139, MIR141, MIR142, MIR143, MIR145, MIR146A, MIR146B, MIR148A, MIR150, MIR155, MIR15A, MIR15B, MIR16-1, MIR17, MIR17HG, MIR181A1, MIR181A2, MIR181B1, MIR181C, MIR182, MIR183,
MIR184, MIR185, MIR18A, MIR18B, MIR191, MIR192, MIR193B, MIR195, MIR196A2, MIR196B, MIR199A2, MIR200A, MIR200B, MIR200C, MIR203A, MIR205, MIR206, MIR20B, MIR21, MIR210, MIR212, MIR215, MIR216A, MIR22, MIR221,
MIR222, MIR223, MIR224, MIR23B, MIR24-2, MIR25, MIR26A1, MIR27A, MIR27B, MIR28, MIR29A, MIR29B1, MIR29B2, MIR302A, MIR30A, MIR30B, MIR30C1, MIR30C2, MIR31, MIR32, MIR320A, MIR328, MIR329-1, MIR330, MIR331,
MIR33A, MIR342, MIR34A, MIR34B, MIR365A, MIR367, MIR370, MIR375, MIR376A1, MIR376C, MIR377, MIR378A, MIR409, MIR424, MIR429, MIR433, MIR449A, MIR450B, MIR4516, MIR451A, MIR452, MIR486-1, MIR494, MIR532, MIR551B,
MIR574, MIR630, MIR633, MIR650, MIR663A, MIR675, MIR7-1, MIR888, MIR9-1, MIR9-2, MIR9-3, MIR92A2, MIR93, MIR95, MIR96, MIR99A, MIRLET7A1, MIRLET7A3, MIRLET7C, MITF, MIXL1, MKI67, MLF1, MLH1, MLLT11,
MLXIPL, MME, MMP1, MMP10, MMP11, MMP12, MMP13, MMP14, MMP16, MMP2, MMP26, MMP28, MMP3, MMP7, MMP9, MN1, MOB2, MPL, MPPED2, MRGPRX3, MRTFA, MS4A2, MSH2, MSI1, MSI2,
MSLN, MSMB, MSN, MSRB2, MST1, MST1R, MT-CO1, MT-CYB, MT-TL1, MT1A, MT1F, MT2A, MT3, MTA1, MTA3, MTDH, MTHFD1L, MTMR3, MTOR, MTSS1, MUC1, MUC13, MUC15, MUC16, MUC2,
MUC4, MUC5AC, MUC5B, MUC6, MUS81, MX1, MYB, MYC, MYCN, MYD88, MYH11, MYH9, MYL9, MYLK, MYOC, MYOCD, NAAA, NACC1, NAMPT, NANOG, NAT1, NBN, NCAM1, NCK1, NCOA1,
NCOA2, NCOA3, NCOA4, NCOR1, NCSTN, NDC80, NDN, NDRG1, NDRG2, NDRG3, NDRG4, NDUFA13, NEDD4, NEDD4L, NEDD8, NEDD9, NEFL, NEK2, NEO1, NET1, NEU4, NEUROD1, NEUROG1, NEWENTRY, NF1,
NF2, NFATC1, NFATC4, NFE2, NFE2L2, NFIB, NFKB1, NFKB2, NFKBIA, NFYA, NGB, NGF, NGFR, NHERF1, NIN, NINL, NKX2-1, NKX2-2, NKX2-8, NKX3-1, NKX6-1, NLK, NLRP1, NLRP3, NME1,
NME7, NMI, NMNAT2, NMU, NNAT, NOD2, NOG, NOL3, NOS1, NOS1AP, NOS2, NOS3, NOSTRIN, NOTCH1, NOTCH3, NOTCH4, NOTUM, NOVA1, NOX1, NOX4, NOX5, NPC1, NPC2, NPM1, NPPB,
NPY1R, NQO1, NR0B2, NR1D1, NR1H4, NR1I2, NR2F2, NR3C1, NR3C2, NR4A1, NR4A2, NR4A3, NR5A1, NR5A2, NRCAM, NRF1, NRG1, NRG4, NRP1, NSD2, NSD3, NT5C1A, NT5E, NTN1, NTN4,
NTRK1, NTRK2, NTRK3, NTS, NUAK1, NUCKS1, NUCLEOLIN, NUDC, NUDCD3, NUMB, NUP88, NUSAP1, NWD1, OAS1, ODC1, OGA, OGG1, OGT, OLFM4, OLIG2, OLR1, OPA1, OPN3, OPRM1, OPTN,
OR51E2, ORAI1, ORAI2, ORAI3, OSBPL11, OSBPL8, OSMR, OTUB1, OTX1, OTX2, OXTR, P2RX4, P2RX7, P2RY2, P2RY8, P4HA1, P4HA2, PA2G4, PABPN1, PAF1, PAFAH1B1, PAG1, PAK1, PAK4, PALLD,
PANX1, PAPSS1, PARK7, PARP1, PARP10, PARPBP, PARVB, PAX2, PAX3, PAX6, PAX7, PAX8, PBK, PBX1, PCA3, PCGF6, PCLAF, PCMT1, PCNA, PCP4, PCSK1, PCSK5, PCSK6, PCSK7, PCSK9,
PDCD1, PDCD1LG2, PDCD2L, PDCD4, PDCD5, PDCD6IP, PDE2A, PDE4B, PDGFB, PDGFD, PDGFRA, PDGFRB, PDHA1, PDIA3, PDIA4, PDIA6, PDK4, PDLIM7, PDPN, PDX1, PDZD7, PDZK1, PDZK1IP1, PEA15, PEBP1,
PEBP4, PEG10, PELP1, PENK, PER1, PFKFB3, PFKFB4, PFN1, PGF, PGK1, PGR, PHB1, PHB2, PHEX, PHGDH, PHIP, PHLDA2, PHPT1, PI3, PIAS3, PIBF1, PICALM, PID1, PIGF, PIGR,
PIK3C2B, PIK3CA, PIK3CD, PIK3CG, PIK3R1, PIK3R2, PIK3R5, PIM1, PIM2, PIN1, PINK1, PINX1, PIP, PIP4K2A, PITX2, PKD1, PKD2, PKIB, PKM, PKNOX1, PLA2G2A, PLA2G2D, PLA2G4A, PLA2G7, PLAC8,
PLAG1, PLAT, PLAU, PLAUR, PLCE1, PLCG2, PLD1, PLD2, PLD3, PLEKHA7, PLEKHO1, PLIN2, PLK1, PLK2, PLK3, PLK4, PLP1, PLS3, PLSCR1, PLXNB1, PMAIP1, PML, PMP22, PNKD, PNPLA3,
PNPLA6, PNPT1, POC5, PODXL, POGLUT1, POLB, POLD3, POLG, POLL, POLM, POLN, POLQ, POLR1H, POLR2A, POMC, PON1, PORCN, POSTN, POU1F1, POU2F1, POU5F1, POU5F1B, PPA1, PPARA, PPARD,
PPARG, PPARGC1A, PPFIA1, PPM1A, PPM1B, PPM1D, PPP1CA, PPP1CC, PPP1R12A, PPP1R13B, PPP1R13L, PPP1R1B, PPP1R1C, PPP2R2B, PPP2R5C, PPP3R1, PPP4C, PPP5C, PPRC1, PRAME, PRDM16, PRDM9, PRDX3, PRDX4, PRDX5,
PRDX6, PRELP, PRF1, PRG1, PRKAA1, PRKAA2, PRKAR1A, PRKCA, PRKCB, PRKCD, PRKCE, PRKCI, PRKCQ, PRKD1, PRKDC, PRKG1, PRKN, PRMT1, PRMT5, PRMT6, PRNP, PROC, PROM1, PRPF19, PRPH,
PRR16, PRR5, PRRC2C, PRRX1, PRSS2, PRSS50, PSAP, PSAT1, PSCA, PSEN1, PSEN2, PSENEN, PSIP1, PSMB2, PSMB5, PSMD10, PSMD4, PSMD9, PSME3, PTBP1, PTCH1, PTEN, PTGDS, PTGER2, PTGER3,
PTGER4, PTGES, PTGES3, PTGIR, PTGIS, PTGS1, PTGS2, PTH1R, PTH2R, PTK2, PTK2B, PTK6, PTN, PTOV1, PTP4A2, PTP4A3, PTPA, PTPN1, PTPN11, PTPN12, PTPN22, PTPRK, PTPRN2, PTPRO, PTPRQ,
PTPRS, PTRH2, PTTG1, PTTG1IP, PTX3, PVR, PXN, RAB10, RAB11FIP4, RAB18, RAB1A, RAB21, RAB25, RAB27B, RAB31, RAB4A, RAB5A, RAC1, RAC3, RACGAP1, RACK1, RAD1, RAD51, RAD52, RAD9A,
RAF1, RALA, RALGDS, RAMP1, RAN, RANBP9, RAP1GAP, RAPGEF1, RAPGEF6, RARB, RARRES1, RARS1, RASEF, RASSF1, RB1, RBBP4, RBBP8, RBFOX2, RBL2, RBM17, RBM3, RBM39, RBM5, RBP2, RBX1,
RCAN1, RCHY1, RDH10, RDX, RECK, RECQL4, REG1A, REG4, RELA, RELB, RELL1, RELL2, RELN, RELT, REN, RER1, RESP18, REST, RET, RETN, RETNLB, RETREG1, REV3L, RGCC, RGN,
RGS1, RGS13, RGS2, RGS22, RGS3, RGS4, RGS5, RHBDD2, RHEB, RHOA, RHOB, RHOBTB2, RHOC, RHOD, RHOQ, RHOV, RICTOR, RIN1, RING1, RIOK1, RIOX2, RIPK1, RIPK3, RIPK4, RLN2,
RMND1, RNF11, RNF114, RNF2, RNF20, RNF7, ROCK1, ROR1, RORA, RPA1, RPA2, RPAP3, RPL6, RPLP0, RPRD1B, RPS19, RPS6KA1, RPS6KA2, RPS6KA6, RPS6KB1, RPSA, RRBP1, RREB1, RRM1, RRM2,
RSAD2, RSF1, RTCB, RTKN, RTN3, RTN4, RTN4R, RUNX1, RUNX2, RUNX3, RUSC1, RUVBL2, RXFP1, S100A1, S100A10, S100A11, S100A2, S100A4, S100A6, S100A7, S100A7A, S100A8, S100A9, S100B, S100P,
S1PR1, SAAL1, SACK1A, SACK1H, SAMD9, SAMHD1, SAPCD2, SARM1, SASH1, SAT1, SATB1, SBDS, SCARB1, SCGB1D2, SCGB2A2, SCHLAP1, SCNN1A, SCNN1G, SCP2, SDC1, SDCBP, SDHA, SDHB, SEC23A, SEC61B,
SEL1L, SELENOH, SEMA3A, SENP1, SENP2, SENP8, SEPSECS, SEPTIN5, SEPTIN7, SEPTIN8, SEPTIN9, SERPINA1, SERPINA3, SERPINB1, SERPINB3, SERPINB4, SERPINB5, SERPINB6, SERPINB7, SERPINE1, SERPINF1, SERPINH1, SET, SETDB1, SF1,
SFN, SFRP1, SFRP4, SFRP5, SFTPD, SGK1, SGK3, SGMS1, SGPL1, SH2B1, SH2D1B, SH2D3A, SH2D3C, SH3GL2, SH3GLB1, SHANK2, SHANK3, SHC1, SHH, SIAH1, SIAH2, SIGIRR, SIGMAR1, SIK3, SIKE1,
SIM2, SIRT1, SIRT3, SIRT6, SIVA1, SIX1, SIX3, SKA1, SKAP2, SKI, SKIL, SKP2, SLC12A1, SLC16A1, SLC16A4, SLC19A1, SLC20A1, SLC22A1, SLC22A17, SLC22A3, SLC25A27, SLC25A6, SLC26A4, SLC29A1, SLC2A1,
SLC2A5, SLC30A5, SLC30A7, SLC31A2, SLC35C1, SLC37A4, SLC39A1, SLC39A4, SLC39A6, SLC4A1, SLC4A2, SLC51A, SLC51B, SLC5A1, SLC5A5, SLC6A3, SLC6A4, SLC6A6, SLC6A8, SLC75A1, SLC7A1, SLC7A11, SLC7A5, SLC7A7, SLC8A1,
SLC9A1, SLC9A3, SLC9A5, SLCO1B3, SLCO4C1, SLFN12, SLIT2, SMAD1, SMAD2, SMAD3, SMAD4, SMAD7, SMARCA2, SMARCB1, SMC3, SMG6, SMN1, SMN2, SMO, SMPD1, SMURF2, SMYD2, SMYD3, SNAI1, SNAI2,
SNAP23, SNCA, SNCAIP, SNCG, SNIP1, SNRPD1, SNRPE, SNW1, SNX1, SNX12, SNX2, SNX27, SNX6, SOCS1, SOCS3, SOD1, SOD2, SOD3, SORL1, SOS1, SOST, SOX10, SOX11, SOX18, SOX2,
SOX3, SOX4, SOX5, SOX9, SP1, SP3, SPA17, SPAG9, SPARC, SPART, SPDEF, SPDYA, SPHK1, SPICE1, SPINK1, SPINT1, SPINT2, SPN, SPOCK1, SPP1, SPPL2A, SPRR1B, SPRY2, SPRY4, SQLE,
SQSTM1, SRC, SRD5A3, SREBF1, SREBF2, SRF, SRI, SRPK1, SRPK2, SRPX, SRSF1, SRSF9, SSB, SSTR1, SSTR2, SSTR5, ST14, ST18, ST3GAL1, ST3GAL5, ST8SIA1, STAM, STAR, STARD3NL, STAT1,
STAT3, STAT5A, STAT5B, STAT6, STC1, STC2, STEAP1, STEAP2, STIM1, STIM2, STK11, STK26, STK3, STK33, STK35, STMN1, STMN2, STOML2, STOX1, STUB1, STYK1, STYXL2, SUFU, SULF1, SULF2,
SULT1E1, SUMO1, SUMO3, SUZ12, SWAP70, SYK, SYNCRIP, SYP, TAB2, TAC1, TACC1, TACC2, TACC3, TACSTD2, TADA2A, TAGLN, TAGLN2, TARDBP, TAX1BP3, TBCA, TBCB, TBCEL, TBX3, TBXAS1, TCF12,
TCF3, TCF4, TCF7L2, TCIM, TCL1A, TCP10L, TDP1, TDRD1, TEC, TENT5D, TERF1, TERF2, TERF2IP, TERT, TEX101, TFAM, TFAP2A, TFAP2B, TFAP2C, TFAP4, TFDP1, TFE3, TFEB, TFF1, TFF3,
TFPI, TFPI2, TGFA, TGFB1, TGFB3, TGFBI, TGFBR1, TGFBR2, TGFBR3, TGIF1, TGM2, TH, THBS1, THOC1, THRA, THRB, THY1, TIAL1, TIAM1, TICAM2, TIE1, TIMD4, TIMP1, TIMP2, TIMP3,
TIMP4, TJP2, TKTL1, TLCD3A, TLK1, TLR2, TLR3, TLR4, TLR5, TLR9, TLX1, TM4SF4, TMBIM6, TMED10, TMED5, TMEM106B, TMEM18, TMEM205, TMEM207, TMEM209, TMEM243, TMEM8B, TMEM97, TMF1, TMPO,
TMPRSS2, TMPRSS3, TMPRSS4, TMSB10, TMSB4X, TNC, TNF, TNFAIP3, TNFAIP8, TNFRSF10A, TNFRSF10B, TNFRSF11A, TNFRSF11B, TNFRSF12A, TNFRSF13B, TNFRSF19, TNFRSF6B, TNFRSF8, TNFSF10, TNFSF11, TNFSF12, TNFSF13, TNFSF13B, TNFSF18, TNIP1,
TNIP2, TNIP3, TNK2, TNKS2, TNNI3K, TNRC6A, TOB1, TOLLIP, TOP2A, TOP2B, TOPORS, TP53, TP53I11, TP63, TP73, TPD52, TPM3, TPP2, TPX2, TRAF2, TRAF4, TRAF6, TRAIP, TRAP1, TRAPPC4,
TRB, TRDMT1, TRIB2, TRIB3, TRIM13, TRIM22, TRIM24, TRIM28, TRIM29, TRIM33, TRIM36, TRIM44, TRIP10, TRIP11, TRIP13, TRIP6, TRO, TRPC1, TRPC3, TRPC4, TRPC6, TRPM2, TRPM8, TRPS1, TRPV1,
TRPV6, TRRAP, TSC1, TSC2, TSC22D3, TSG101, TSLP, TSPAN1, TSPAN8, TSPO, TSPY1, TSPYL2, TSPYL5, TTF1, TTK, TUBB3, TUBG1, TUFM, TUSC2, TWF1, TWIST1, TWIST2, TWNK, TXN, TXN2,
TXNDC5, TXNIP, TXNRD1, TXNRD2, TYMP, TYMS, TYR, TYROBP, UBD, UBE2C, UBE2I, UBE2N, UBE2Q1, UBE3A, UBE4B, UBQLN1, UBTF, UBXN7, UCA1, UCHL1, UCHL5, UCN, UCP2, UCP3, UFL1,
UGCG, UGGT1, UGT1A1, UGT2B17, UHMK1, UHRF1, UHRF2, UMPS, UPF1, UPP1, USF1, USF2, USP14, USP16, USP2, USP22, USP4, USP48, USP7, USP9X, VAMP2, VAMP7, VAPA, VAPB, VASH1,
VASH2, VASP, VAV1, VAV3, VCAM1, VCAN, VDR, VEGFA, VEGFB, VEGFC, VEGFD, VGLL3, VHL, VIM, VIPR1, VIPR2, VKORC1, VNN1, VOPP1, VRK1, VSNL1, VTCN1, WAPL, WASF1, WASF2,
WDR19, WEE1, WHRN, WLS, WNK1, WNT1, WNT2, WNT2B, WNT3, WNT3A, WNT4, WNT5A, WNT7A, WT1, WTAP, WWC1, WWOX, WWP1, WWP2, WWTR1, XAF1, XBP1, XIAP, XIST, XPC,
XPO1, XRCC3, XRCC5, XRCC6, YAP1, YBX1, YBX3, YEATS4, YWHAE, YWHAQ, YWHAZ, YY1, ZAP70, ZBTB16, ZEB1, ZEB2, ZFP36, ZFYVE9, ZIC1, ZNF146, ZNF148, ZNF205, ZNF217, ZNF24, ZNF367,
ZNF383, ZNF394, ZNF425, ZNF446, ZNF552, ZNF580, ZNF703, ZSCAN16, ZW10, ZYX

Gene set: overexpression
